Organism: Homo sapiens
Source: miEAA, miRWalk GO mature

microRNAs (44):
- hsa-let-7c-5p
- hsa-let-7e-5p
- hsa-miR-1-3p
- hsa-miR-103a-3p
- hsa-miR-106a-5p
- hsa-miR-106b-5p
- hsa-miR-10a-5p
- hsa-miR-124-3p
- hsa-miR-128-3p
- hsa-miR-130b-3p
- hsa-miR-130b-5p
- hsa-miR-138-5p
- hsa-miR-155-5p
- hsa-miR-16-5p
- hsa-miR-17-5p
- hsa-miR-186-5p
- hsa-miR-192-5p
- hsa-miR-193a-3p
- hsa-miR-193b-3p
- hsa-miR-195-5p
- hsa-miR-19b-3p
- hsa-miR-20a-5p
- hsa-miR-21-5p
- hsa-miR-215-5p
- hsa-miR-221-3p
- hsa-miR-26a-5p
- hsa-miR-26b-5p
- hsa-miR-32-5p
- hsa-miR-3200-3p
- hsa-miR-320a-3p
- hsa-miR-335-5p
- hsa-miR-339-5p
- hsa-miR-33a-5p
- hsa-miR-372-3p
- hsa-miR-424-5p
- hsa-miR-425-5p
- hsa-miR-484
- hsa-miR-503-5p
- hsa-miR-7-5p
- hsa-miR-877-3p
- hsa-miR-92a-3p
- hsa-miR-93-3p
- hsa-miR-93-5p
- hsa-miR-99a-5p

microRNA set: GO0030010 establishment of cell polarity
